pamufetinib
Homo sapiens, Probes & Drugs

Targets (5):
- AXL (AXL receptor tyrosine kinase): biochemical pActivity 7.82
- KDR (kinase insert domain receptor): inhibitor; biochemical pActivity 7.92
- MET (MET proto-oncogene, receptor tyrosine kinase): inhibitor; biochemical pActivity 7.41; cellular pActivity 7.5; drug target
- PDGFRA (platelet derived growth factor receptor alpha): cellular pActivity 9.09
- PDGFRB (platelet derived growth factor receptor beta): biochemical pActivity 8.15
